# JIMT1_BREAST

Organism: Homo sapiens
Source: Harmonizome dataset CCLE Cell Line Proteomics
Set type: cell line
Association: gene-cell line associations by differential expression of genes across cell lines
Measurement: protein expression by mass spectrometry

Breast Invasive Ductal Carcinoma cell line (Cancer Cell Line Encyclopedia)

Genes (318):
CEP44, R3HCC1, NCDN, C1D, COQ5, FCSK, TRIM21, CIC, PROCR, ZMYM4, CORO6, CDC7, KCTD20, ZEB2, MRM1, COPS8, RASSF5, IFT46, EIF2AK3, PRELID3B, MTARC2, CASC3, CWC27, POU3F3, UBE2L6,
HDAC6, UBR2, D2HGDH, PPP2R2D, NRAS, LRRC8A, PRTFDC1, ZNF638, HLA-A, COMMD1, CARD19, SLC12A5, USP4, LRCH4, RCAN3, SSH1, UCHL5, KBTBD7, ATXN1, CEL, NEB, GUSB, GTF2A1, NECAP2, SULT1A1,
DGCR8, DYNLT1, CHAF1B, ATP1A1, ERLIN2, ANP32B, POM121, ACP2, PUS3, FGF2, MARK3, RALBP1, ZYX, TOM1, PATZ1, NRBF2, CDH17, FARP2, TNPO1, THUMPD2, CELSR2, KRAS, MSL3, HK1, SNAPIN,
MAPKAP1, MRPL53, FHL3, BST1, SH3BP4, SMG8, HMG20B, PDE8A, MDH1, HMGXB4, SSB, STK17B, CRABP1, PRKCB, SENP8, FMN1, ZBTB2, SSBP1, JUND, SLTM, CS, TOR1AIP1, ASXL1, EIF6, HGD,
PEDS1, MUC1, SIKE1, ASCC2, ARSA, MPC2, FBXL12, STX10, KIF11, SCAMP1, SCO1, ZNF277, KDM4A, RPS3A, RAB3B, SMAD9, FAM76B, KLHDC2, RBM22, ZNF428, TLK2, DDX12P, RFC5, HTT, TCEAL1,
GPKOW, TIMM23, NGFR, NBEA, RBM34, ZNHIT6, PPIL4, PFKP, RPS3, GTF2H2, GCHFR, DDIT3, MAP1LC3A, XRCC3, H1-5, MRPL21, BKGD, MORC2, NSMCE4A, COG4, RPS6KB2, STAT1, ETF1, SLC2A3, RTCB,
ZCCHC9, ACIN1, ERCC1, NTMT1, KHDRBS3, ALKBH5, CHD4, BRAP, ECSIT, EEF1AKMT1, VPS41, ZFHX3, ITGA3, RAB3A, TGM5, WDR20, CKS2, GOT2, PPCDC, ACY1, LARS1, ENO2, CD2AP, DDX47, BARD1,
PEX3, CROT, PEAK1, NLN, COX20, POR, THTPA, SIX4, MEPCE, CTTNBP2NL, KLF4, FLNB, B4GALT4, ZNG1A, PNKD, NUDT4, BSDC1, POLR2M, RETREG3, WDR54, WDR89, SPG11, HARS1, CACUL1, APC,
BCKDK, AP1S2, ARSD, PSAP, STAT5A, MRE11, COPZ1, PFKFB4, CTNNA1, UPF3B, GNG10, DDX39A, SLPI, RILPL1, SLC29A1, MTFR2, ALYREF, RBM12B, LMAN2L, YARS1, APOC3, TRA2B, PSMA6, COX19, SORL1,
EIF3C, CEP295, TMUB1, MRTO4, PSMC3, DCTN2, SNX8, PEA15, BAK1, P3H4, ACAA1, DCAF1, TXNL4A, PIP4K2C, LZTR1, KRT3, TRPT1, HBD, NTPCR, NIF3L1, MCCC2, ZNF740, PPP3CA, UBAP2L, FYN,
PRDM2, MTA1, TMEM141, VPS13D, MAP2K6, IGKC, SLC9A6, GLG1, RNF34, DIS3, PARP16, ACAD11, P4HA1, ARFGAP3, ZBTB1, PPIL2, FST, TUBGCP2, GALC, CALD1, INTS14, PRAG1, SMU1, RPS6KC1, IRGQ,
ATRN, RPRD1A, DDX3X, ITGB2, PANX1, XXYLT1, NDOR1, DCAF6, FNBP1L, HCFC1, C5orf24, CNPY3, UPRT, NFYA, TBC1D8B, FLAD1, YEATS2, C7orf25, ZFYVE16, RRP8, HAUS6, SUDS3, FAM234A, ENPP1, MSH3,
PRDX4, TMPPE, GDPD1, YWHAZ, PPP6R3, ZBTB11, ING5, ERBIN, MBD1, MTRES1, NCOA6, LRBA, UBQLN3, SBF2, PRKAR2A, ATP6V1B2, ANKK1, EPS15

Link: https://depmap.org/portal/cell_line/JIMT1_BREAST
